polyamine biosynthetic process
Candida dubliniensis CD36, Gene Ontology annotations

The chemical reactions and pathways resulting in the formation of polyamines, any organic compound containing two or more amino groups.

Identifier: GO:0006596
Synonyms: polyamine anabolism; polyamine biosynthesis; polyamine formation; polyamine synthesis
Parent terms: is a polyamine metabolic process; is a biogenic amine biosynthetic process
Aspect: biological process
Evidence codes: IEA electronic annotation

Genes annotated directly (1):
- SPE1 (ornithine decarboxylase): acts upstream of or within, IEA
